GO term: protein C-linked glycosylation
Species: Macaca mulatta
Database: Gene Ontology annotations
Description: A protein glycosylation process in which a carbohydrate or carbohydrate derivative unit is added to a protein via a C atom.
Identifier: GO:0018103
Synonyms: protein amino acid C-linked glycosylation
Parent terms: is a glycoprotein biosynthetic process
Aspect: biological process
Evidence codes: IEA electronic annotation

Genes annotated directly (1):
- LOC699789 (putative C-mannosyltransferase DPY19L2): involved in, IEA
